succinyl-CoA metabolic process (GO:0006104)
Mus musculus, miEAA, GO Annotations indirect mature

microRNAs (38):
- mmu-miR-3110-5p
- mmu-miR-302b-3p
- mmu-miR-674-5p
- mmu-miR-150-5p
- mmu-miR-294-3p
- mmu-miR-3064-5p
- mmu-miR-466a-3p
- mmu-miR-466l-3p
- mmu-miR-509-5p
- mmu-miR-291b-5p
- mmu-miR-291a-5p
- mmu-miR-466d-3p
- mmu-miR-3473d
- mmu-miR-291a-3p
- mmu-miR-126a-5p
- mmu-miR-466e-3p
- mmu-miR-295-3p
- mmu-miR-15a-5p
- mmu-miR-129-1-3p
- mmu-miR-129-2-3p
- mmu-miR-1896
- mmu-miR-297b-3p
- mmu-miR-124-3p
- mmu-miR-302a-3p
- mmu-miR-541-5p
- mmu-miR-105
- mmu-miR-664-3p
- mmu-miR-5127
- mmu-miR-669m-3p
- mmu-miR-467g
- mmu-miR-302d-3p
- mmu-miR-466g
- mmu-miR-3085-3p
- mmu-miR-5125
- mmu-miR-466n-3p
- mmu-miR-467f
- mmu-miR-717
- mmu-miR-3097-3p
